# PC(18:3(6Z,9Z,12Z)/P-18:0)

Organism: Homo sapiens
Source: Harmonizome dataset HMDB Metabolites of Enzymes
Set type: metabolite
Association: protein-metabolite associations by manual literature curation
Measurement: association by literature curation

Genes (77):
LPCAT2, PLD4, PLD6, ABCB4, PLA2G12A, PEBP1, PCYT1A, APOA5, SCGB1A1, PLA2G4E, ATP9A, PLA2G2F, PLA2G2E, PEMT, ATP10A, PLA2G5, MOGAT2, ATP11B, PNPLA6, PLA2G15, PLSCR5, LPCAT1, PLB1, PLA2G2A, LYPLA1,
PLD1, ATP8B3, ATP10D, ARFGAP1, PTDSS1, PCYT1B, CLC, PLA2G1B, PITPNM3, PLD3, PLA2G6, SGMS1, PITPNM2, PLA2G2C, PITPNB, PLA2G4D, PITPNA, PLA2G4A, CHKA, PCTP, PEBP4, PLA2G10, PITPNM1, ATP8B2, PLSCR4,
CHPT1, PLA2G12B, PLA2G3, LRAT, PLSCR3, BDH1, PLA2G4B, ATP8B4, SGMS2, ATP11A, PLA2G4F, PLD2, PLSCR2, ATP8A2, LYPLA2, PLA2G2D, LCAT, ATP8B1, PLCD3, LPCAT3, CEPT1, ATP10B, PLTP, ATP11C, PLSCR1,
ATP8A1, PLA2G4C

Link: http://www.hmdb.ca/metabolites/HMDB08193
